# PMC3227097__F6

Organism: Homo sapiens
Source: Harmonizome dataset PFOCR Pathway Figure Associations 2023
Set type: pathway

Network of core pathways that mediate commitment of cells to the division cycle (Pathway Figure Optical Character Recognition, )

Genes (8):
BAD, CDK2, IKBKB, MYC, SKI, SKP2, SRC, WASL

Study: PMC3227097
Link: https://pfocr.wikipathways.org/figures/PMC3227097__F6.html
